Organism: Homo sapiens
Source: Enrichr library GO Biological Process 2026
Set type: genes annotated to a Gene Ontology biological process
Resource: http://www.geneontology.org/

Genes (12):
CLP1 DDX1 ERN1 RTCB RTRAF TRPT1 TSEN2 TSEN54 TSLIG1 TSLIG2 TSLIG3A TSLIG3B

Gene list: RNA Splicing, via Endonucleolytic Cleavage and Ligation (GO:0000394)
